Organism: Homo sapiens
Source: Rat Genome Database disease ontology annotations
Evidence codes: EXP inferred from experiment; IDA direct assay; IEP expression pattern; ISO sequence orthology

Genes annotated directly (28):
- ALOX5 (arachidonate 5-lipoxygenase): EXP from CTD PMID:15241586
- C5AR1 (complement C5a receptor 1): ISO PMID:14718840
- CCL11 (C-C motif chemokine ligand 11): ISO PMID:16251415
- CCL2 (C-C motif chemokine ligand 2): ISO PMID:15793719
- CPB2 (carboxypeptidase B2): ISO PMID:19325462
- CYSLTR1 (cysteinyl leukotriene receptor 1): ISO PMID:17499745
- GC (GC vitamin D binding protein): disease progression, IEP PMID:12545009
- HMGB1 (high mobility group box 1): EXP from CTD PMID:19265175
- ICAM1 (intercellular adhesion molecule 1): ISO PMID:19819333; ISO PMID:20646933
- IL10 (interleukin 10): EXP from CTD PMID:10479408
- IL1B (interleukin 1 beta): ISO PMID:21323892; ISO PMID:21392091
- IL1RN (interleukin 1 receptor antagonist): IDA PMID:19241361; IEP PMID:10670873
- LBP (lipopolysaccharide binding protein): EXP from CTD PMID:22167001
- MAPK1 (mitogen-activated protein kinase 1): ISO PMID:22392145
- MMP1 (matrix metallopeptidase 1): ISO PMID:15259001
- MMP13 (matrix metallopeptidase 13): ISO PMID:15259001
- MMP2 (matrix metallopeptidase 2): ISO PMID:15259001
- MMP9 (matrix metallopeptidase 9): EXP from CTD PMID:15259001; ISO PMID:15259001; ISO PMID:21964536
- PLAT (plasminogen activator, tissue type): ISO PMID:16977483
- PPARA (peroxisome proliferator activated receptor alpha): severity, ISO PMID:17047518
- PTAFR (platelet activating factor receptor): treatment, ISO PMID:9750012
- SERPINC1 (serpin family C member 1): disease progression, IEP PMID:9630308
- SERPINE1 (serpin family E member 1): treatment, ISO PMID:16977483
- SST (somatostatin): EXP from CTD PMID:15834315
- TFAM (transcription factor A, mitochondrial): IEP PMID:18997871
- THBD (thrombomodulin): treatment, IDA PMID:8665042
- TNF (tumor necrosis factor): EXP from CTD PMID:10890648
- XDH (xanthine dehydrogenase): EXP from CTD PMID:26968635

Disease: Multiple Organ Failure
A progressive condition usually characterized by combined failure of several organs such as the lungs, liver, kidney, along with some clotting mechanisms, usually postinjury or postoperative.
Identifier: DOID:9002906
Synonyms: MODS; MOFS; Multiple Organ Dysfunction Syndrome; Multiple Organ Failures; multiple organ failure syndrome
Parent terms: is a Shock
